# Bilateral generalized polymicrogyria ORPHA:208447

Organism: Homo sapiens
Source: Enrichr library Orphanet Augmented 2021
Set type: genes associated with a disease
Resource: http://www.orphadata.org/

Genes (101):
ABCC8, ACTL6B, ADAM11, ADGRA1, APLP1, ARHGDIG, ATP2B3, BRSK2, BSN, CA10, CACNA1B, CALY, CAMK2N2, CAMSAP3, CASKIN1, CDH22, CDK5R2, CELF3, CELF5, CELSR2, CHD5, CHRM1, CKMT1A, CKMT1B, CNTN2,
CPLX1, CPLX2, CRHR1, CSPG5, EPHA10, FAM163B, FBXL16, GABRD, GABRG2, GNG3, GRIA2, GRIN1, GRM5, HAPLN2, HPCA, HRH3, HTR5A, JPH3, KCNC1, KCNJ9, KCNK4, KCNQ2, KIF1A, LGI3, LMTK3,
LRTM2, LY6H, MAPK8IP1, MAPK8IP2, MAPT, MMD2, NCAN, NGB, NSG2, NTSR2, NXPH1, PABPC1L2B, PACSIN1, PDIA2, PPFIA3, PPP2R2C, PRKCG, PRR36, PSD2, RAB3A, RAP1GAP, RIT2, SCRT1, SEPTIN3, SHISA7,
SLC12A5, SLC32A1, SLC8A2, SMIM45, SNAP91, SNCB, SOWAHA, SPTBN2, SPTBN4, SRCIN1, SRRM3, SYP, SYT4, SYT7, TCEAL6, TMEM151A, TMEM151B, TMEM179, TMEM59L, TTBK1, TTC9B, UNC13A, UNC5A, VSTM2B, VWA5B2,
WNK2
